# regulation of microtubule depolymerization

Organism: Drosophila melanogaster
Source: Gene Ontology annotations
Aspect: biological process
Evidence codes: IBA biological aspect of ancestor; IEA electronic annotation; IMP mutant phenotype

Any process that modulates the frequency, rate or extent of microtubule depolymerization.

Genes annotated directly (3):
- atl (atlastin): involved in, IMP PMID:19341724
- Fign (Fidgetin): involved in, IMP PMID:27411367; IEA
- futsch (futsch): involved in, IBA

Further genes annotated to more specific terms (13):
alpha-Spec, Apc, Apc2, beta-Spec, Cep135, dar1, mlt, Mnat9, Patronin, shot, spas, tacc, Vhl

Identifier: GO:0031114
Synonyms: regulation of microtubule disassembly
Parent terms: is a regulation of microtubule polymerization or depolymerization; is a regulation of protein depolymerization; is a regulation of supramolecular fiber organization
Regulates: regulates microtubule depolymerization
Child terms with annotated genes: negative regulation of microtubule depolymerization (12); positive regulation of microtubule depolymerization (2)
